Organism: Mus musculus
Source: Gene Ontology annotations
Aspect: biological process
Evidence codes: ISO sequence orthology

Genes annotated directly (2):
- Nlrp1b (NLR family, pyrin domain containing 1B): involved in, ISO
- Nlrp1a (NLR family, pyrin domain containing 1A): acts upstream of or within, ISO | involved in, ISO

Genes annotated directly: acts upstream of or within, ISO (7):
- Dpp8 (dipeptidylpeptidase 8)
- Dpp9 (dipeptidylpeptidase 9)
- Map2k3 (mitogen-activated protein kinase kinase 3)
- Map2k6 (mitogen-activated protein kinase kinase 6)
- Map3k20 (mitogen-activated protein kinase kinase kinase 20)
- Mapk11 (mitogen-activated protein kinase 11)
- Mapk14 (mitogen-activated protein kinase 14)

GO term: NLRP1 inflammasome complex assembly
The aggregation, arrangement and bonding together of a set of components to form a NLRP1 inflammasome complex.
Identifier: GO:1904784
Synonyms: NALP1 inflammasome complex assembly; NALP1 inflammasome complex formation; NLRP1 inflammasome complex formation
Parent terms: is a canonical inflammasome complex assembly
